Organism: Mus musculus
Source: miEAA, miRWalk GO mature

microRNAs (3):
mmu-miR-362-5p mmu-miR-301b-3p mmu-miR-181a-5p

microRNA set: GO0034351 negative regulation of glial cell apoptotic process
